# ZSCAN5A (zinc finger and SCAN domain containing 5A)

Organism: Homo sapiens
Source: ChEA3 tissue library, other lower GI
Content: genes co-expressed with the factor in samples of this tissue

Co-expressed genes (300):
CCDC13, NUDT14, GEMIN6, GPS2, CHST12, AC008132.13, BTBD7P1, PAAF1, TRIM72, RRN3P3, MTCO2P22, BBOF1, NCALD, ARHGAP8, TMEM161B, EFCAB11, RSRC1, TMEM231, PGBD4, TTYH1, SCRG1, YIPF4, EIF4E2, AFMID, FAM133B,
TMEM191C, ALG14, MNAT1, NDUFV3, DTNB, POLR1C, SNRNP27, E2F3P2, EIF5B, GDPGP1, HEPACAM, TMEM266, LARP1B, ZNF283, TMEM265, KNOP1, HNRNPM, RP11-451G4.2, CCR4, C5AR2, CCL14, ZRSR2, NSRP1, ABHD11, SEPTIN7P2,
CABYR, EMG1, NRDE2, FRMPD2, EMX2, MEFV, IFT54, DUSP28, MMACHC, ZC3H6, POLR2J3, VMAC, SURF6, MRPL41, HMGB1P39, NUGGC, SYF2, AC006978.6, TMA7, HCAR1, ICA1, AHI1, NDUFV2, CA5A, PSMG3,
APOBEC3A, SVIP, WDR70, RBM34, ODAD1, LRTOMT, MLIP, RP11-286N22.8, SPRYD4, MTRNR2L4, RASEF, MTCO3P22, CFAP100, MAS1, ZNF396, CWC15, GPAA1P2, ZNF791, ID1, ATP5ME, ACYP2, AIRIM, ANKRD20A3P, DNAAF1, NUDT17,
HMGB1P5, COX20, FAM110D, ZNF620, UPF2, ATP1A4, TOP1, PRRG3, NDUFA7, MOBP, RP3-454G6.2, ARMH4, GIGYF2, MIF, ZNF583, FRMPD1, GMEB1, PPP1R13L, AC000095.12, PMS2P1, AP006285.1, AP006285.2, SLC22A20P, SNUPN, HOXB7,
SLC50A1, CTC-539A10.7, COQ4, ZNF383, MIEN1, OR2A4, RBMY2AP, EIF2B4, LMNTD1, MEMO1, LIN52, METTL21A, RPL32P3, SMIM22, TRAPPC5, MAP3K13, CTD-2026D20.3, DMC1, IZUMO1, DHRS7B, RP11-775A1.2, NARF, TMEM192, COX17, RIPPLY3,
CFAP251, ABCF1, CACNA1A, EIF3CL, DRAXIN, FRG1HP, GTF2IP7, DLX5, FBXL18, THTPA, RBFOX3, ZNF600, TMEM258, RP11-245G13.1, NDUFA3, CETN2, RPAIN, SNRNP35, EIF3J, PHYHD1, SLC35E3, TBCA, OR8A2P, DNAJB13, SEC14L4,
RP1-34L19.1, ATAD3C, FHAD1, TAF1D, PCED1B, DYNC1I2, ZNF273, CICP27, ORAI2, FCRL2, RAD9A, RPL7L1, PIDD1, RSPH10B, MAPK9, ANAPC15, TRUB2, ERICH1, ZBTB3, ZNF765, GCNA, RBM8A, AK9, MT-ND3, KIF22,
MESD, SCAND2P, MTCO2P12, TMEM40, RAB4B, EIF2S2, KCNG4, TRMT10B, RP11-435I10.4, LDLRAD2, SELENOS, STPG1, UBXN11, TOMM40, GTF2H5, CRIP2, KIF27, PIGL, ATP6V0D2, CFAP276, HEBP2, RP11-566K19.12, UQCRQ, HINT3, GBP1P1,
COA8, PIGBOS1, OR7H2P, LARP7, TBC1D27P, KLK11, CCDC174, GTF2F1, WHAMM, ZFP42, ZMYND8, C19orf25, DYNC2I1, AC093642.5, OGFOD2, CDK11A, DPY30, RHEX, ATP5F1D, SIL1, TRNAU1AP, ORC6, OR13Z2P, SMIM8, NHERF2,
NKAP, NANOG, UBE2Q2P1, CEACAM8, CD200, ANKFN1, RP11-449H3.3, METAP2, DOC2A, VSIG1, DNAAF4, PI4KB, FTLP6, IGKV3D-25, INO80B, DNMT1, CIRSR, TPPP3, ZNF665, C12orf60, RP11-358L22.2, RAD51C, BASP1P1, GUSBP2, TRAV28,
MOK, ZDHHC24, AC005034.2, AC005176.1, AC009963.4, OR5B19P, OR5D3, RP11-467L19.6, TPM3P3, UBTFL2, DFFA, CMTM7, SCIMP, TRIM73, FBXO36, L3MBTL2, GARRE1, MYCBPAP, RAB13, CBX3, SYNE4, C1orf167, CLPTM1L, DGLUCY, MFAP1
